Transcription factor: LBD16 (AT2G42430)
Species: Arabidopsis thaliana
Database: AGRIS AtRegNet

DAP-seq targets, PMID 27203113 (540):
UBQ1, AT5G11940, NF-YC13, AT2G08986, HAI2, BAM3, TES, CALS1, AT1G05291, RGL1, AT5G24870, AT2G28625, AT1G53645, LAC3, AT5G65910, PLA-I{gamma}1, AT2G33550, HTH, AT4G36150, AT3G48380, AT4G23950, AT4G22592, AT1G63040, AT4G03440, AT4G06700,
AT3G61810, AVA-P4, AT1G05060, AT1G71170, AT3G33058, AT1G01320, TTG2, AT2G29510, AT5G55790, AT2G01818, CUL4, AT2G29040, PTAC9, AGP31, MTO1, AT1G75230, HSK, AT1G32045, AT1G09460, AT3G50340, AT1G66245, AT2G36570, APG8A, AT1G31220, AT3G56460,
AT1G64450, AT5G24460, AT4G04480, KEU, AT4G13710, AT1G25530, AT2G03910, AT5G39230, AT5G09390, AT1G70270, SCI1, GUN4, IRX12, AT3G21371, AT1G68200, BMY2, HMGA, SRF8, AT1G62030, AT3G58930, MSL6, AT3G50570, AT1G04330, AT5G49280, AT2G36470,
AT5G37240, AT2G27460, SP1L4, AT5G60750, AT3G02060, AT1G56210, SRC2, CYP71B18, AT3G18570, UNE12, SPT, AT1G51910, AT5G18130, MAPKKK15, maMYB, CRF3, AT2G07716, AT2G47970, TGG3, GL22, SHA, AT3G41761, emb1473, AT1G12080, AT4G32910,
AT2G07711, AT5G23850, CID11, NOV, AT4G21500, AT1G28140, AT2G19000, AT2G44525, FBA5, AT3G24030, VEL1, PELPK1, HA1, AT1G30700, RPK2, AT5G65620, QKY, DPB2, AT5G21950, AT4G20830, AT5G37145, AT1G22540, SUC1, AT1G54650, RFO1,
UMAMIT1, TLP10, AT5G62150, LBD37, AT1G36980, AT1G14240, MIR2111a, AT4G25150, LRP1, NPH4, IMD2, AT1G34110, AT5G31804, SWI3B, AT5G65130, PME5, LBD25, AT1G03440, AT1G01540, FH6, AT5G24500, PRS3, CLV2, ABA1, AT3G14390,
AT2G27870, AT4G12130, AT3G41979, LOG2, LBD42, AT1G30640, SCRL13, AT3G22550, AT4G29250, MORF6, CYP84A4, PATL2, TH8, AT1G44224, CKS, AO4, AT1G61097, AT1G01980, ECS1, AT3G30380, AT1G10580, AGD6, TRP1, AT2G25130, AT2G35140,
YUC2, TLP9, AT1G59910, COPT1, AT2G24330, AT3G21610, AT3G18050, AT2G25650, NPC3, AT1G50190, AT5G51260, AT5G17280, ERF4, CDPK6, WRKY29, PCME, RAD50, MOP10, AT4G10010, AT5G64120, ABCE2, ECT10, AT2G35880, AT4G32030, PUB13,
AT2G16630, AT5G03370, AT3G50755, AAP5, AT5G53010, AT1G21740, AT2G30270, AT1G67760, ASG8, AT5G42440, ILA, DIC2, AT2G31990, AT1G11175, AT3G59850, IQD26, GPAT4, AT1G12310, AT3G06750, AT4G10320, A/N-InvD, AGT, AP4.3A, CIPK26, GNA1,
AT3G12143, FRS4, CHAL, LBD4, MAP18, AT4G20040, RIP1, AT1G07030, IAA14, AT1G74410, AT5G03140, AT1G11850, MDAR6, AT4G23740, STY1, PSAD-1, CYP94C1, PPR2, AT4G26550, AT5G11550, MOT1, AT2G01008, AT1G10020, AT5G65320, VAMP723,
AT3G45460, TTN9, TPPG, AT1G70570, AT1G45165, AT4G06702, UTR2, AT2G37840, AT5G48560, AT1G23074, AT2G17650, EXO70B2, AT5G24940, AT1G15670, AT5G64230, AT1G75640, LAC12, AT4G03620, RSR4, AT2G45840, CSLA02, ACS, SPX2, TRM3, AT4G18950,
AT3G01590, PDIL1-5, AT3G07180, AT1G72790, TIF3H1, AT3G61280, RD21A, LBD41, AT4G25770, LAG13, RLK, PYL13, HAE, AT5G22310, AT4G38200, FOLK, ESP, AT4G25870, AT1G40104, KP1, AT1G49650, SCL28, AT4G16750, CHR4, AT5G11416,
AT4G17990, GATL5, AT1G35420, AT1G20070, U11/U12-31K, AT3G60110, SYN3, HDA18, GRP16, IQD27, AT5G18320, AT4G13690, AT2G04090, AT5G42610, PDIL1-6, AT5G65480, AT1G53370, CYP81F2, AT2G22425, AT1G27930, AT1G36060, AT1G74070, TTL3, AT5G23170, AT5G39861,
GAMMA-TIP, AT4G21437, AT1G31050, AT5G65900, AT5G23130, AT2G39980, HSL1, OPT9, AT1G73970, C/VIF1, AT2G31590, AT1G79660, SCRL23, DFL1, AT5G65660, GATA5, AT4G22410, AT5G56460, AT3G16160, GLK2, RPH1, SERK5, AT5G47900, AT5G15060, AT3G61920,
CYP89A2, AT5G39535, PAP29, AT3G10720, SPL7, AT1G21440, MOS14, AT1G73980, AT2G41905, AT1G63770, AT1G51540, AT1G04445, AT5G54010, AT5G20700, AT3G31023, AT3G25610, AT3G49650, AT2G23300, AT2G22900, AT4G05497, AT5G09445, NRT2.5, AT3G61260, AT5G65570, JAZ10,
AT3G09730, AT1G44790, AT4G10130, LRR XI-23, ZIP5, AT2G04480, TTL4, AT2G35490, AT2G01010, sks11, BRXL1, AT3G49890, AT5G08340, MIND, AT5G25360, AT2G42990, AT5G54300, AT3G15300, AT1G15240, LSMT-L, PHT4;3, CERK1, AT4G14470, AT5G47550, AT4G18630,
AT3G21210, AT1G12990, AT1G52720, CYP77B1, AT2G14550, FAP3, 4CL5, AT3G46570, PSB27, SR34a, BAM1, AT4G14990, AT5G49640, AT5G09443, E2F1, AT3G59110, AT3G17950, AT4G38100, PPD1, AT4G07521, AGP17, AT1G15830, AT4G03230, ATL5, CLC-E,
AT2G42150, AT1G54320, AT4G21420, AT2G01023, ETT, DHS, AT3G12460, AT2G19230, HTA12, AT5G66650, E13L3, AT1G64430, AT2G03550, TIR1, AT4G31030, AT5G28010, AT1G53630, AT3G60935, AT2G25200, AT3G04903, delta-ADR, AT5G59960, RBP47C, AT5G29550, AT3G44704,
AT3G33055, AT3G10035, AT5G27970, AT2G22660, BG3, GATA9, AT2G21340, CYP709B1, HCF109, AT5G32600, CCR2, NTRC, HAT22, AT5G65470, AT3G22430, EXO70H8, AT5G52420, AT1G70750, AT3G02670, AT4G28100, LBD11, PHS1, AT1G10390, AT4G37250, PDV1,
JAL34, AT1G06750, AT2G27580, GRXS13, AT1G44740, TIFY8, AT3G51620, AT4G22030, AT1G68360, MAPKKK18, AT4G17680, AT2G20560, ATGA2OX3, GAE5, AT2G34810, AT5G23820, AT1G28280, AT2G14878, HAM1, ASL9, AT4G36750, AT5G14240, OST1, JMJD5, MSRB5,
RLP57, AT1G30070, AT4G15640, SBT4.13, BPM1, AT5G58370, AT3G25950, EXPA1, tny, CYP81H1, PRA1.B3, FMO1, AT2G23060, AT1G12500, AT5G56520, PLL1, ASHR2, BGAL3, PnsL3, AT1G49850, AT1G49580, AT4G38080, PSAT1, PELPK2, ATL4,
AT4G16748, FTSH6, NDF5, AT5G41950, AT5G14280, AT2G07704, IDD1, BRI1, AT4G37290, MOL1, AT2G44030, AT1G19230, AT3G03456, AT4G15650, ATNTH1
